Organism: Rattus norvegicus
Source: Gene Ontology annotations
Aspect: biological process
Evidence codes: IEA electronic annotation; ISO sequence orthology; ISS sequence or structural similarity

Genes annotated directly (2):
- Polr1e (RNA polymerase I subunit E): acts upstream of or within, ISO
- Taf1b (TATA-box binding protein associated factor, RNA polymerase I subunit B): involved in, IEA; ISS; ISO

Genes annotated directly: involved in, IEA (8):
Rrn3, Tbp, Taf1c, Baz2a, Smarca4, Smarcb1, Ubtfl2, Ubtf

GO term: RNA polymerase I preinitiation complex assembly
The formation of a large multiprotein-DNA complex that self-assembles on gene promoter through the sequential recruitment of the general initiation factors that compose the preinitiation complex (PIC) (which includes including UBF, SL1, RRN3 and TBP in human). The PIC engages RNA polymerase I on its DNA template strand and sparks polymerization of the first few RNA nucleotides.
Identifier: GO:0001188
Synonyms: RNA polymerase I transcriptional preinitiation complex assembly
Parent terms: is a transcription preinitiation complex assembly; part of transcription initiation at RNA polymerase I promoter
